microRNA set: cell-substrate junction organization (GO:0150115)
Species: Mus musculus
Database: miEAA, GO Annotations indirect mature

microRNAs (5):
- mmu-miR-34b-5p
- mmu-miR-362-5p
- mmu-miR-758-3p
- mmu-miR-669b-5p
- mmu-miR-5101
